Relations of Homo sapiens ZNF235 in curated interaction databases, through Pathway Commons

ZNF235 interacts with ARHGAP24 (BioGRID) [PMID 36168627]; CDC37 (IntAct/BioGRID) [PMID 21900206]; FAM118B (IntAct/BioGRID) [PMID 21900206]; FBLN2 (BioGRID) [PMID 33961781]; FBLN5 (BioGRID) [PMID 33961781]; HNF4A (BIND) [PMID 14988562]; MRPL44 (IntAct/BioGRID) [PMID 21900206]; NOTCH2 (BioGRID) [PMID 33961781]; PFDN1 (IntAct/BioGRID) [PMID 21900206]; SERTAD4 (BioGRID) [PMID 33961781]; SMARCAD1 (BioGRID) [PMID 21549307]; TAF1 (BIND) [PMID 12808131]; TRIM28 (BioGRID) [PMID 33961781, 35271311]; ZNF112 (BioGRID) [PMID 33961781].